SZT2 (Homo sapiens): relations recorded in curated interaction databases

SZT2 interacts with BMT2 (IntAct/BioGRID) [PMID 28514442, 33961781]; C1QTNF2 (IntAct/BioGRID) [PMID 26186194, 28514442, 33961781]; CD3D (BioGRID) [PMID 33961781]; CLEC16A (BioGRID) [PMID 36538041]; CRX (IntAct/BioGRID) [PMID 25416956]; DEPDC5 (IntAct/BioGRID) [PMID 28199306, 28199315, 28514442, 33961781]; DOCK5 (IntAct/BioGRID) [PMID 28514442, 33961781]; DUSP16 (BioGRID) [PMID 33961781]; HNRNPH1 (BioGRID) [PMID 26760575]; ITFG2 (IntAct/BioGRID) [PMID 28199306, 28514442, 33961781]; KICS2 (BioGRID) [PMID 28199306]; KPTN (IntAct/BioGRID) [PMID 26186194, 28199306, 28514442, 33961781]; LAMP1 (IntAct/BioGRID) [PMID 28199306, 28199315]; LAMP2 (IntAct/BioGRID) [PMID 28199315, 34079125]; LAMTOR1 (BioGRID) [PMID 34079125]; MIOS (IntAct/BioGRID) [PMID 28199315]; NPRL2 (IntAct/BioGRID) [PMID 28199306, 28199315]; NPRL3 (IntAct/BioGRID) [PMID 28199306, 28199315]; NUP43 (BioGRID) [PMID 37689310]; RAB7A (BioGRID) [PMID 28199315]; RAB9A (BioGRID) [PMID 34079125]; RAD23A (BioGRID) [PMID 16712842]; REL (IntAct/BioGRID) [PMID 25416956]; SEC13 (IntAct/BioGRID) [PMID 28199315]; SEH1L (IntAct/BioGRID) [PMID 28199315].
SZT2 interacts with SESN2 (IntAct/BioGRID) [PMID 28199315]; SHMT2 (BioGRID) [PMID 22658674]; TCF4 (IntAct/BioGRID) [PMID 25416956]; TEPSIN (IntAct/BioGRID) [PMID 32296183]; TOP3B (BioGRID) [PMID 35748872]; TSGA10IP (BioGRID) [PMID 33961781]; VIRMA (BioGRID) [PMID 29507755]; WDR24 (IntAct/BioGRID) [PMID 28199306, 28199315]; WDR59 (IntAct/BioGRID) [PMID 28199306, 28199315]; ZNF655 (IntAct/BioGRID) [PMID 32296183]; ZUP1 (BioGRID) [PMID 29576527].
SZT2 is in a complex with ITFG2 (IntAct/CORUM) [PMID 14681455, 28199306]; KICS2 (IntAct/CORUM) [PMID 14681455, 28199306]; KPTN (IntAct/CORUM) [PMID 14681455, 28199306]; MIOS (CORUM) [PMID 28199315]; NPRL2 (CORUM) [PMID 28199315]; NPRL3 (CORUM) [PMID 28199315]; SEC13 (CORUM) [PMID 28199315]; SEH1L (CORUM) [PMID 28199315]; WDR24 (CORUM) [PMID 28199315]; WDR59 (CORUM) [PMID 28199315].